VEGF signaling pathway
Homo sapiens, Harmonizome dataset PANTHER Pathways

Link: http://www.pantherdb.org/pathway/pathDetail.do?clsAccession=P00056
Set type: pathway
Association: protein-pathway associations from curated pathways
Measurement: association by literature curation

Genes (55):
MAPK14, PTK2, MAP2K2, MAPK1, CASP9, PIK3CA, PIK3C3, MAPK3, PIK3CB, PRKCB, ETS1, RAC2, PRKD1, ARAF, VEGFA, PLCG2, PLCG1, PXN, PRKCG, MAPKAPK3, BAD, NRAS, MAP2K1, PLA2G4A, PRKCD,
PRKD2, SPHK2, SPHK1, PRKCZ, HSPB1, RAC1, RAC3, KDR, PRKCA, PRKCE, PRKCQ, PIK3C2A, PRKCH, SH2D2A, HIF1A, PIK3R1, PRKCI, PIK3CG, PIK3CD, PRKD3, AKT1, PIK3C2B, BRAF, NOS3, MAPKAPK2,
PIK3R2, HRAS, RAF1, PIK3R3, SHC2
